Transcription factor: MAZ (MYC associated zinc finger protein)
Species: Homo sapiens
Database: ChEA3 tissue library, prostate
Content: genes co-expressed with the factor in samples of this tissue

Co-expressed genes (300):
PAGR1 RAB1B ZBTB45 SYNE4 PYCR1 SLC25A10 PTPA SMARCD2 PIK3R2 CBX2 REPIN1 POLD2 PRDX2 PODXL2 PGAP2 NMRAL1 TTLL12 HNRNPL SMCO4 ATP6V0E2 MLF2 RBM15B SAPCD2 RAB3A STUB1
TNPO2 NEURL4 GRINA GLYR1 PAK4 CTXN1 AKT1 POLDIP2 USP22 POLR3H RP11-496I2.5 LA16C-60H5.7 NR2F6 DNASE1L2 RNF208 ARF1 PRPF19 GABARAP UBB DNAL4 CALM3 SMARCB1 CLUH MAPK8IP1 ABCA3
DIPK1B ABCD1 CD276 COQ9 DPP7 HOXB13 HSD17B1P1 FBXW9 TBCD UBE2I PEBP1 ARHGDIA RPS2 DDX49 JPT2 IL9RP3 PRAC2 NHERF1 MLST8 METTL26 U2AF2 AP1M2 USP5 CYB561 RNPS1
B4GALNT4 WIZ NELFCD RAB5C KIF22 MLLT1 CKB SNAPC2 NALF2 SLC25A11 MRPS26 GNB2 ECH1 NDUFB10 RPL29 SEC61A1 TRIM28 EMD CSAG3 AHCY CHTF18 SLC6A8 PITPNA AKAP1 FLYWCH2
PATZ1 UNC45A HSD11B2 NUP210 PIERCE1 ATP6AP1 ACO2 TRAP1 CAMKK1 PEX5 NT5DC2 GCAT MAGEA3 TUT1 ATP13A1 P4HB KAT2A PSKH1 FAM234A PPFIA3 RTL8A GPS1 C20orf96 USP19 ENTPD2
MRPL38 AIFM1 ADGRL1 THEM6 PLPPR2 YWHAE NIPSNAP1 MCRIP2 SF3A1 GATA2 FKBP4 UBL4A DOLPP1 ABCB6 CH507-9B2.3 MEPCE NLRX1 DHRS4 CLDN7 MAPK15 MPND PKP3 ATXN7L3B CCAR2 TAB1
CHERP TMEM141 TEDC2 ECHS1 EARS2 CPT1A PSMD3 TADA3 MIF NUDT16L1 LSM14B SLC25A1 UNC119B BRME1 ZBTB42 HNRNPA1P16 NUBP2 RPS15 MRPS2 TTLL1 ADAM15 PIP4K2B RNF167 FECH MAGEA6
BSCL2 ZNF174 PRR7 LAGE3 GID8 POLDIP3 RPA1 TAF15 MPDU1 GPAA1 CERS1 AARSD1 PRMT5 TAF6L RBM10 FARSA SEPTIN3 MMP15 HDHD5 AKT1S1 RPL19 CHMP6 ANKRD13B FASTK FKBP8
NDUFV1 ACY1 GRK2 EMC9 ALDH18A1 MARCKSL1 ACLY FMC1-LUC7L2 DYNLL2 ERAL1 MLEC CDK5R1 CSAG1 PDXP RCC1L ABCA2 RPS6KB2 THAP4 NSMF EXOC3L1 TPRN TAOK2 GMIP PPIB WDR82
EDA ARF5 GANAB GDF1 UBFD1 LRP3 TSSK6 ELMO3 HIRIP3 TRAF4 EIF2AK1 DUS1L RHBDD3 GAMT CASKIN1 GDI1 CALR CDK2AP2 SOWAHD MRPL49 MOSPD3 SENP3 NOC2L MYBBP1A DCXR
EEF1A2 CBS ETV2 SNRPN BCAT2 HNRNPUL2-BSCL2 NAGA NCOA5 COPE CCER2 MRPL12 ZNF511 TELO2 PRAME RPL27A RUSF1 IQANK1 CFAP119 FANCF RHOT2 EIF4G1 MRPL24 NT5C3B CBX8 PRKCD
RTL6 GSR KLHDC3 DECR2 COPRS SREBF2 COPZ1 YIF1B ARF3 ELAVL1 IGHV1OR15-6 COPG1 MDH2 ELK1 PRR22 NXPH4 IMPDH2 PCYT2 SLC25A1P5 APEX1 H1-10 PACSIN1 MID1IP1 SYNGR2 CDK20
